# GSC2 (goosecoid homeobox 2)

Organism: Homo sapiens
Source: ChEA3 tissue library, colon
Content: genes co-expressed with the factor in samples of this tissue

Co-expressed genes (300):
EEF1DP8 RP11-2C24.5 ASB10 RP11-959F10.6 RP11-174O3.1 FNDC7 ALLC IFNA2 RP11-113K21.3 KRTDAP TNFRSF10D EVPLL GARIN5B HIPK4 IFNA12P CCNB1IP1P1 FABP12 SLC6A3 YWHAQP7 CD55 FUT5 RFPL3S GNAT1 GUCY2D DNAI2
TNXA SLC6A13 SPATA22 RPS27P29 RHOT1P3 C20orf173 FAM47B PRX SLC25A20P1 IFITM10 CATSPERD MSH4 GAGE10 RP11-1E1.2 AP000438.4 TUBA3GP IL17F SPMAP1 CFAP53 RP3-477O4.5 CCDC62 AC024937.2 DLX2 DRC11L SLC22A10
IL31 CTB-164L20.1 SLC7A5P1 DIPK2A SPACDR GTF2B CTNNA1P1 TEKT3 ANKRD26P1 SPINK8 HMGB3P26 IFNWP2 RP11-434D2.11 AC107982.4 CFAP161 ZBTB11 RP11-723O4.3 KRT18P17 ADAM5 RPSAP52 IL17B RP11-102M11.1 BICD1P1 DCDC2B TMEM38A
KCNJ4 VHLL LATS2 AC090286.2 OR2C1 SPATA31H1 GPR156 RP11-342M1.6 NUTM2F RYR1 SLC22A14 AC016831.6 GOLGA6A RP11-849F2.7 OR4D2 TMEM81 CFAP45 ZKSCAN8P2 WDR49 DCDC2C SPAG6 UBTFL6 PSD2 RP11-29H23.5 GHC-602D8.2
CTRB2 NUP210L MEX3C ZNF143 TWF1P1 PCDHAC1 RNF148 PRR35 DBR1 TTC41P CTB-60E11.11 HSPD1P10 KLHL15 PCDHA13 TXNL4B BFSP1 TFAMP1 RP11-727F15.14 ZNF92 TPRX2 DNAH17 VN1R13P RP11-29H23.6 AC109829.1 DNAJA1
COL20A1 RSPH10B2 KATNA1 ENDOU CTD-3105H18.4 ALOXE3 RP1-127B20.4 TEX29 SLC38A2 PAPOLB RP11-287D1.3 NOCT RP11-20I23.1 HNRNPCP1 CPLX4 SLC10A5P1 GARIN1A SCGB1D1 TAS1R1 HSPA4 FBXO33 TEKT1 PCDHA1 KCNS1 TBC1D15
CTSLP1 NUTM2E RP11-178C3.1 SKP1P1 GADD45A BCRP3 RP11-147I3.1 RP4-791K14.2 NLRP9 HSF2 DCT RP11-1167A19.6 RP11-361M10.3 PYGM AC006499.7 CCDC121 RYBP MAP1LC3B2 CFAP43 RP1-130H16.18 OPN1MW3 CRYBA1 CTD-2008P7.6 PLK5 THAP1
ZSCAN12P1 SNX16 CHRM1 SLC22A24 RANBP6 VN1R11P ATP6V1E1P1 RP11-119H12.4 AL590763.5 RLN3 ZNF34 INHBC CHRNA10 SMG1P2 CTD-2525I3.8 POLG2 C1DP2 CPNE9 RP11-331H2.4 RP11-876N24.1 RPL7P50 ATP6V1C1 PCDHA8 TUBB8P7 IRGC
RP11-125O5.2 TSGA10IP RP11-792A8.1 DNAH10OS RPS11P1 AC098592.6 RPSAP61 TEX28 ZFR2 RSPH6A RP11-22N12.2 C1DP4 LGALS13 ZNF560 UCP3 GPR75 RP11-458F8.1 RP11-644F5.15 ULBP3 CCND2P1 RBBP6 SLC10A6 ZBTB46 CDKL4 GS1-124K5.2
SREK1IP1 TMEM97P1 CTD-2184D3.1 TPTE2 ZNF878 MGME1 RP11-40F6.1 SLC22A16 RP13-492C18.2 HORMAD2 SIRT4 RP11-697E2.6 TIGD3 SLCO1B7 KRT8P12 DDX3X CFAP144P1 RP1-13D10.2 ZBTB43 ADCY10 B3GNT4 RNF133 OOSP1 CTD-3138B18.4 CST9L
CDRT15P2 MEIOB CCNT1 CEP20 SEZ6 OR52B5P CYP2U1 FKBP14 MMD2 ZNF622 RP11-1035H13.3 RP11-1259L22.2 GPR88 WDR47 TMED7-TICAM2 RBBP5 AC017104.4 CELF5 KPNA7 ZNF410 ATP6V1A RP11-959F10.5 RAET1L KLHL11 DNAH10
YTHDC1 EIF5A2P1 GOLGA6D B3GAT3P1 ZSCAN10 SPTY2D1 TAF13 PKDREJ PPIL1P1 FBXW10B CNTF TUBB2BP1 EIF4A1P9 CATSPERT CFAP20 CBX4 HSF5 SPATS1 CKAP2P1 IL12RB2 CCDC17 ADPRHL1 SKA2 SACK1C DGAT2L7P
